Organism: Homo sapiens
Source: Harmonizome dataset MotifMap Predicted Transcription Factor Targets
Set type: transcription factor
Association: target gene-transcription factor associations predicted using known transcription factor binding site motifs
Measurement: association by computational motif search

Genes (18):
- GRIN2D (glutamate ionotropic receptor NMDA type subunit 2D)
- CD40 (CD40 molecule)
- PDZD2 (PDZ domain containing 2)
- LOC339807
- CBX2 (chromobox 2)
- SETD5 (SET domain containing 5)
- HOXA2 (homeobox A2)
- SCN7A (sodium voltage-gated channel alpha subunit 7)
- UVRAG (UV radiation resistance associated)
- EIF5A (eukaryotic translation initiation factor 5A)
- LOC441204
- NDUFS2 (NADH:ubiquinone oxidoreductase core subunit S2)
- MIR449C (microRNA 449c)
- ATG16L2 (autophagy related 16 like 2)
- LRRC3B (leucine rich repeat containing 3B)
- RIPOR1 (RHO family interacting cell polarization regulator 1)
- NCAN (neurocan)
- NFAT5 (nuclear factor of activated T cells 5)

Gene list: NF-kappaB (p50)
